GO term: replication fork arrest
Species: Drosophila melanogaster
Database: Gene Ontology annotations
Description: Any process that stops, prevents, or reduces the frequency, rate or extent of DNA replication by impeding the progress of the DNA replication fork. Replication fork arrest is one of the 'quality control' processes ensuring that DNA-dependent DNA replication occurs correctly. DNA replication fork arrest during DNA-dependent DNA replication is not known to occur outside of cases where a replication error needs to be prevented or corrected.
Identifier: GO:0043111
Synonyms: negative regulation of DNA replication at replication fork barrier; replication fork blocking; replication fork stalling
Parent terms: is a DNA-templated DNA replication maintenance of fidelity; is a negative regulation of DNA-templated DNA replication
Child terms with annotated genes: replication fork arrest involved in DNA replication termination (1)
Aspect: biological process
Evidence codes: IBA biological aspect of ancestor

Genes annotated directly (3):
- CG10336 (uncharacterized protein): involved in, IBA
- tim (timeless): involved in, IBA
- timeout (timeout): involved in, IBA

Further genes annotated to more specific terms (1):
Rif1
